Organism: Homo sapiens
Source: Harmonizome dataset CTD Gene-Chemical Interactions
Set type: chemical
Association: gene-chemical associations by manual literature curation
Measurement: association by literature curation

Genes (153):
ABCC4, ADCYAP1, ADRB2, AGT, AKR1B1, AKT1, ALOX15, ANXA1, APP, AREG, ATF1, AVP, BAK1, BAX, BCL2, BCL2L1, BIRC3, BIRC5, CALCA, CASP3, CASP8, CASP9, CAT, CCL2, CCL20,
CCL3, CCL4, CCL5, CCR5, CCR7, CD68, CEBPA, CGA, CP, CRYAB, CSF2, CTNNB1, CXCL10, CXCL8, CXCR4, CYP19A1, CYP1B1, CYP4A11, DDIT3, EDN1, EGF, EGFR, EPHX2, ESR1, F2,
FASN, FCER2, FGF20, FGF23, FGF7, GAST, GLRA3, GPX2, GSK3A, GSK3B, GSTM2, GSTM3, HCAR2, HGF, HIF1A, HMOX1, HPGD, HRH2, HSD11B1, HSD11B2, ICAM1, IFNG, IGHE, IL10, IL11,
IL12A, IL12B, IL12RB1, IL13, IL17RA, IL1A, IL1B, IL1R1, IL1RN, IL2, IL23A, IL4, IL5, IL6, ITGA2, JAK3, KNG1, LEP, MAP3K8, MAPK1, MAPK14, MAPK3, MAPK8, MMP2, MMP9,
MPO, MTOR, MUC1, MYC, MYH7, NFKB1, NFKBIA, NGF, NOS2, NPPA, NR2F2, NR4A2, NR5A1, PARP1, PLA2G2A, PLA2G4A, PLA2G5, PLD1, PLD2, PPARD, PRKACA, PRKCE, PSEN2, PTGER1, PTGER2,
PTGER3, PTGER4, PTGES, PTGES2, PTGS1, PTGS2, RELA, RETN, RPS6, SIRT1, SLC22A7, SLC22A8, SLCO2A1, SOD2, STAR, STAT3, TAC1, TFRC, TIMP1, TNF, TNFRSF1A, TRPV4, UCP1, UGT1A1, VASP,
VEGFA, VEGFC, WT1

Set: Dinoprostone
Link: http://ctdbase.org/detail.go?type=chem&acc=D015232
